# nuclear export

Organism: Saccharomyces cerevisiae S288C
Source: Gene Ontology annotations
Aspect: biological process
Evidence codes: IBA biological aspect of ancestor; IDA direct assay; IEA electronic annotation; IMP mutant phenotype

The directed movement of substances out of the nucleus.

Genes annotated directly (5):
- KAP122 (Kap122p): involved in, IDA PMID:31023724
- CRM1 (exportin CRM1): involved in, IMP PMID:31189105
- MTR10 (mRNA transport regulator MTR10): involved in, IEA
- RNA1 (GTPase-activating protein RNA1): involved in, IBA
- YRB1 (Ran GTPase-binding protein YRB1): involved in, IBA

Further genes annotated to more specific terms (127):
- ARB1 (ATP-binding cassette family ATPase ARB1)
- ARX1 (putative hydrolase)
- ASM4 (FG-nucleoporin ASM4)
- BCP1 (protein-transporting protein BCP1)
- BUD20 (Bud20p)
- BUD23 (18S rRNA (guanine1575-N7)-methyltransferase)
- CBC2 (nuclear cap-binding protein subunit CBC2)
- CDC31 (centrin)
- CEX1 (COPI-interacting protein CEX1)
- CSE1 (importin-alpha export receptor)
- DBP5 (ATP-dependent RNA helicase DBP5)
- ECM1 (Ecm1p)
- ENP1 (snoRNA-binding rRNA-processing protein ENP1)
- GBP2 (single-stranded telomeric DNA-binding/mRNA-binding protein)
- GFD1 (Gfd1p)
- GLE1 (nucleoporin GLE1)
- GLE2 (RNA export factor GLE2)
- GSP1 (Ran GTPase GSP1)
- GSP2 (Ran GTPase GSP2)
- HMT1 (protein-arginine omega-N methyltransferase HMT1)
- HPR1 (Hpr1p)
- HRB1 (mRNA-binding protein)
- IST3 (U2 snRNP complex subunit IST3)
- JJJ1 (Jjj1p)
- LOC1 (Loc1p)
- LOS1 (Ran GTPase-binding protein LOS1)
- LSG1 (ribosome biogenesis GTPase LSG1)
- LTV1 (ribosome biogenesis protein LTV1)
- MEX67 (Mex67p)
- MFT1 (Mft1p)
- MLP1 (Mlp1p)
- MLP2 (Mlp2p)
- MRD1 (RNA-binding ribosome biosynthesis protein MRD1)
- MRT4 (ribosome assembly factor MRT4)
- MSN5 (karyopherin MSN5)
- MTR2 (Mtr2p)
- NAB2 (mRNA-binding protein NAB2)
- NIC96 (linker nucleoporin NIC96)
- NMD3 (ribosome-binding protein NMD3)
- NOG1 (putative GTPase NOG1)
- NOG2 (putative GTPase NOG2)
- NOP53 (Nop53p)
- NOP9 (RNA-binding RNA processing protein NOP9)
- NSP1 (FG-nucleoporin NSP1)
- NUG1 (RNA-binding GTPase NUG1)
- NUP1 (FG-nucleoporin NUP1)
- NUP100 (FG-nucleoporin NUP100)
- NUP116 (FG-nucleoporin NUP116)
- NUP120 (Nup120p)
- NUP133 (Nup133p)
- NUP145 (nucleocytoplasmic transporter NUP145)
- NUP157 (Nup157p)
- NUP159 (FG-nucleoporin NUP159)
- NUP170 (Nup170p)
- NUP188 (Nup188p)
- NUP2 (nucleoporin NUP2)
- NUP42 (FG-nucleoporin NUP42)
- NUP49 (FG-nucleoporin NUP49)
- NUP60 (FG-nucleoporin NUP60)
- NUP82 (linker nucleoporin NUP82)
- NUP84 (Nup84p)
- NUP85 (Nup85p)
- PML1 (Pml1p)
- PNO1 (Pno1p)
- PSE1 (importin PSE1)
- RIX7 (putative AAA family ATPase RIX7)
- RLI1 (Fe-S cluster-binding ribosome biosynthesis protein)
- RPF1 (rRNA-binding ribosome biosynthesis protein RPF1)
- RPL1A (60S ribosomal protein uL1 RPL1A)
- RPL1B (60S ribosomal protein uL1 RPL1B)
- RPL40A (ubiquitin-60S ribosomal protein eL40 RPL40A fusion protein)
- RPL40B (ubiquitin-60S ribosomal protein eL40 RPL40B fusion protein)
- RPS0A (40S ribosomal protein uS2 RPS0A)
- RPS0B (40S ribosomal protein uS2 RPS0B)
- RPS10A (40S ribosomal protein eS10 RPS10A)
- RPS10B (40S ribosomal protein eS10 RPS10B)
- RPS15 (40S ribosomal protein uS19 RPS15)
- RPS18A (40S ribosomal protein uS13 RPS18A)
- RPS18B (40S ribosomal protein uS13 RPS18B)
- RPS19A (40S ribosomal protein eS19 RPS19A)
- RPS19B (40S ribosomal protein eS19 RPS19B)
- RPS2 (40S ribosomal protein uS5 RPS2)
- RPS26A (40S ribosomal protein eS26 RPS26A)
- RPS26B (40S ribosomal protein eS26 RPS26B)
- RPS28A (40S ribosomal protein eS28 RPS28A)
- RPS28B (40S ribosomal protein eS28 RPS28B)
- RPS3 (40S ribosomal protein uS3 RPS3)
- RPS5 (40S ribosomal protein uS7 RPS5)
- RRS1 (ribosome biogenesis protein RRS1)
- RSP5 (NEDD4 family E3 ubiquitin-protein ligase)
- SAC3 (Sac3p)
- SDA1 (Sda1p)
- SEM1 (proteasome regulatory particle lid subunit SEM1)
- SGF73 (deubiquitination module subunit SGF73)
- SLX9 (Slx9p)
- SOL1 (Sol1p)
- SOL2 (Sol2p)
- SPN1 (transcription factor SPN1)
- SPT6 (chromatin-remodeling histone chaperone SPT6)
- SRM1 (Ran guanyl-nucleotide exchange factor)
- SSB1 (Hsp70 family ATPase SSB1)
- SSB2 (Hsp70 family ATPase SSB2)
- SSL2 (TFIIH/NER complex ATPase/helicase subunit SSL2)
- STO1 (Sto1p)
- SUB2 (ATP-dependent RNA helicase SUB2)
- SUS1 (Sus1p)
- SXM1 (Sxm1p)
- TEF1 (translation elongation factor EF-1 alpha)
- TEF2 (translation elongation factor EF-1 alpha)
- TEX1 (Tex1p)
- THO1 (Tho1p)
- THO2 (Tho2p)
- THP1 (Thp1p)
- THP2 (Thp2p)
- TIF6 (translation initiation factor 6)
- UBP15 (ubiquitin-specific protease UBP15)
- UBS1 (Ubs1p)
- UTP22 (rRNA-processing protein UTP22)
- UTP8 (Utp8p)
- UTP9 (Utp9p)
- YAR1 (Yar1p)
- YRA1 (RNA-binding protein YRA1)
- YRA2 (Yra2p)
- YRB2 (Yrb2p)
- YVH1 (tyrosine protein phosphatase YVH1)
- ZDS1 (Zds1p)
- ZUO1 (zuotin)

Identifier: GO:0051168
Synonyms: export from nucleus; nucleus export; substance nuclear export
Parent terms: is a nucleocytoplasmic transport
Child terms with annotated genes: ribosomal subunit export from nucleus (67); RNA export from nucleus (77); protein export from nucleus (14)
